SULFIDE:QUINONE OXIDOREDUCTASE DEFICIENCY
Rattus norvegicus, Rat Genome Database disease ontology annotations

This is a disease characterized by a variable phenotype ranging from no clinical symptoms (most patients) to episodes of encephalopathy and Leigh syndrome-like (see 256000) brain lesions, with acute symptoms triggered by infections and fasting.

Identifier: DOID:9008341
Synonyms: SQORD
Parent terms: is a inherited metabolic disorder
Evidence codes: ISO sequence orthology

Genes annotated directly (1):
- Sqor (sulfide quinone oxidoreductase): ISO from ClinVar; ISO from OMIM
